Organism: Homo sapiens
Source: miRecords validated targets

Validated targets (1):
- BCL2L1 (BCL2 like 1): PMID 20039318

microRNA: hsa-mir-491
